GO term: prenylcysteine catabolic process
Species: Xenopus tropicalis
Database: Gene Ontology annotations
Description: The chemical reactions and pathways resulting in the breakdown of prenylcysteine, 3-methyl-2-buten-1-yl-cysteine, a derivative of the amino acid cysteine formed by the covalent addition of a prenyl residue.
Identifier: GO:0030328
Synonyms: prenylcysteine breakdown; prenylcysteine catabolism; prenylcysteine degradation
Parent terms: is a modified amino acid catabolic process
Aspect: biological process
Evidence codes: IEA electronic annotation

Genes annotated directly (2):
- pcyox1 (prenylcysteine oxidase 1): acts upstream of or within, IEA
- pcyox1l (prenylcysteine oxidase 1 like): acts upstream of or within, IEA
